Organism: Homo sapiens
Source: Enrichr library CellMarker 2024
Set type: marker genes of a cell type
Resource: http://bio-bigdata.hrbmu.edu.cn/CellMarker/

Genes (21):
PROCR, EBF2, SPON2, WNT6, TESC, GPAT2, CENPF, THBS4, MBL2, TOP2A, PCLAF, NFKBIA, GINS2, THBS1, TYMS, BMPER, CEBPD, ADIRF, CYGB, MYH11, MKI67

Gene set: Pericyte Epithelium Human
